# cerebellar plate

Organism: Danio rerio
Source: Alliance of Genome Resources curated wild-type expression
Aspect: zebrafish anatomy

Multi-tissue structure that is made up of the external granular layer and the ventral proliferative layer.

Genes expressed here (16):
- adam19b (ADAM metallopeptidase domain 19b): (Larval:Day 4, RNA in situ) PMID:30894803; (Hatching:Long-pec, RNA in situ) PMID:30894803; 1 more
- ca8 (carbonic anhydrase 8 (inactive)): (Hatching:Pec-fin, RNA in situ) PMID:30862666
- foxp2 (forkhead box P2): (Hatching:Long-pec, RNA in situ) PMID:34650032
- gfod1 (Gfo/Idh/MocA-like oxidoreductase domain containing 1): (Hatching:Long-pec, RNA in situ) PMID:32197942
- gsx1 (GS homeobox 1): (Larval:Day 6, RNA in situ) PMID:36184733
- gsx2 (GS homeobox 2): (Larval:Day 6, RNA in situ) PMID:36184733
- mir219.1: (Larval:Day 5, RNA in situ) PMID:17711588
- mir92b (microRNA 92b): (Larval:Day 5, RNA in situ) PMID:17711588
- prkcaa (protein kinase C, alpha, a): (Larval:Day 5, RNA in situ) PMID:29341136
- prkcba (protein kinase C, beta a): (Larval:Protruding-mouth, RNA in situ) PMID:29341136; (Larval:Day 5, RNA in situ) PMID:29341136
- prkcbb (protein kinase C, beta b): (Larval:Day 5, RNA in situ) PMID:29341136; (Larval:Protruding-mouth, RNA in situ) PMID:29341136
- prkcg (protein kinase C, gamma): (Larval:Day 5, RNA in situ) PMID:29341136; (Larval:Protruding-mouth, RNA in situ) PMID:29341136
- prr12a (proline rich 12a): (Hatching:Long-pec, RNA in situ) PMID:38674426
- septin10 (septin 10): (Larval:Day 4, RNA in situ) PMID:39672481; (Hatching:Long-pec, RNA in situ) PMID:39672481
- septin12 (septin 12): (Hatching:Long-pec, RNA in situ) PMID:39672481
- slc1a2b (solute carrier family 1 member 2b): (Larval:Day 5, RNA in situ) PMID:34716961

Identifier: ZFA:0005869
Parent terms: is a anatomical entity; is a multi-tissue structure; part of hindbrain
